Kinase: EPHB1 (EPH receptor B1)
Species: Homo sapiens
Database: KEA3, The Kinase Library library
Content: substrates predicted from peptide-array kinase motifs

Predicted substrates (68):
- AFDN (afadin, adherens junction formation factor)
- ALOX5 (arachidonate 5-lipoxygenase)
- ARAP1 (ArfGAP with RhoGAP domain, ankyrin repeat and PH domain 1)
- ARAP2 (ArfGAP with RhoGAP domain, ankyrin repeat and PH domain 2)
- ARAP3 (ArfGAP with RhoGAP domain, ankyrin repeat and PH domain 3)
- ARHGAP35 (Rho GTPase activating protein 35)
- ARHGEF1 (Rho guanine nucleotide exchange factor 1)
- ARHGEF16 (Rho guanine nucleotide exchange factor 16)
- ARRDC3 (arrestin domain containing 3)
- BLNK (B cell linker)
- CAPN2 (calpain 2)
- CD22 (CD22 molecule)
- DAPP1 (dual adaptor of phosphotyrosine and 3-phosphoinositides 1)
- DDX41 (DEAD-box helicase 41)
- FCRL3 (Fc receptor like 3)
- FCRL4 (Fc receptor like 4)
- GAB1 (GRB2 associated binding protein 1)
- GCSAM (germinal center associated signaling and motility)
- GCSAML (germinal center associated signaling and motility like)
- GREB1 (growth regulating estrogen receptor binding 1)
- HCLS1 (hematopoietic cell-specific Lyn substrate 1)
- JAK2 (Janus kinase 2)
- KCNN1 (potassium calcium-activated channel subfamily N member 1)
- LAX1 (lymphocyte transmembrane adaptor 1)
- LILRB2 (leukocyte immunoglobulin like receptor B2)
- LILRB3 (leukocyte immunoglobulin like receptor B3)
- LPP (LIM domain containing preferred translocation partner in lipoma)
- LRP6 (LDL receptor related protein 6)
- LSM14B (LSM family member 14B)
- LYN (LYN proto-oncogene, Src family tyrosine kinase)
- MCEMP1 (mast cell expressed membrane protein 1)
- N4BP3 (NEDD4 binding protein 3)
- NAALADL2 (N-acetylated alpha-linked acidic dipeptidase like 2)
- PAG1 (phosphoprotein membrane anchor with glycosphingolipid microdomains 1)
- PALMD (palmdelphin)
- PARD3 (par-3 family cell polarity regulator)
- PJA2 (praja ring finger ubiquitin ligase 2)
- PKP4 (plakophilin 4)
- PLEKHA5 (pleckstrin homology domain containing A5)
- PLEKHA6 (pleckstrin homology domain containing A6)
- PRRG1 (proline rich and Gla domain 1)
- PTK2B (protein tyrosine kinase 2 beta)
- PTPN12 (protein tyrosine phosphatase non-receptor type 12)
- PTPRB (protein tyrosine phosphatase receptor type B)
- RABGAP1L (RAB GTPase activating protein 1 like)
- RGS19 (regulator of G protein signaling 19)
- ROCK2 (Rho associated coiled-coil containing protein kinase 2)
- SCARF1 (scavenger receptor class F member 1)
- SGMS2 (sphingomyelin synthase 2)
- SH2D1B (SH2 domain containing 1B)
- SH2D2A (SH2 domain containing 2A)
- SH3BP2 (SH3 domain binding protein 2)
- SIT1 (signaling threshold regulating transmembrane adaptor 1)
- SKAP1 (src kinase associated phosphoprotein 1)
- SKAP2 (src kinase associated phosphoprotein 2)
- SRCIN1 (SRC kinase signaling inhibitor 1)
- SYAP1 (synapse associated protein 1)
- SYNCRIP (synaptotagmin binding cytoplasmic RNA interacting protein)
- THEMIS2 (thymocyte selection associated family member 2)
- TIAM1 (TIAM Rac1 associated GEF 1)
- TNFRSF1A (TNF receptor superfamily member 1A)
- TOM1L1 (target of myb1 like 1 membrane trafficking protein)
- TWF1 (twinfilin actin binding protein 1)
- VAV2 (vav guanine nucleotide exchange factor 2)
- VPS28 (VPS28 subunit of ESCRT-I)
- YES1 (YES proto-oncogene 1, Src family tyrosine kinase)
- ZCCHC3 (zinc finger CCHC-type containing 3)
- ZNF598 (zinc finger protein 598, E3 ubiquitin ligase)
